GO term: sulfide oxidation
Species: Xenopus tropicalis
Database: Gene Ontology annotations
Description: The chemical reactions and pathways resulting in the conversion of sufide to sulfite or sulfate.
Identifier: GO:0019418
Synonyms: hydrogen sulfide catabolic process; sulphide oxidation
Parent terms: is a sulfur compound metabolic process
Aspect: biological process
Evidence codes: IBA biological aspect of ancestor; IEA electronic annotation

Genes annotated directly (2):
- sqor (sulfide quinone oxidoreductase): involved in, IBA
- tstd1 (thiosulfate sulfurtransferase (rhodanese)-like domain containing 1): acts upstream of or within, IEA
